Organism: Homo sapiens
Source: Enrichr library CM4AI U2OS Protein Localization Assemblies
Set type: subunits of a protein complex or assembly
Resource: https://cm4ai.org/

Genes (341):
KIF2A, PPIL2, CBARP, IFT70A, TAOK1, PI4KB, RALGPS2, FAM216A, PEAK1, BICC1, APOBEC3C, TUBG2, CDC34, SACK1G, PSMB5, GAPVD1, MAPKBP1, NCOA5, GIT1, CEP89, PFKFB2, ZNF395, DCP1B, KLC3, PNRC2,
EDC3, RAB11FIP3, PARVA, CEP112, ABLIM1, EDC4, CEP152, WDR90, PARP8, DZIP1L, RFXANK, BRICD5, CLK3, CDK17, MAP3K20, SYNJ2, WNK1, FOXO1, PPIP5K1, FAM110B, VPS13D, R3HDM1, RAB11FIP5, CRMP1, CNN3,
SIPA1L1, USP43, PLEKHG3, HDAC5, EPB41, LUZP1, CLEC11A, BRAF, BAG2, WDR62, BECN1, SPEG, PLEKHA6, CLIP4, SMG5, CEP350, KCTD8, PARD3, NES, CARD10, RMDN2, HDAC4, SH2D5, ACTA2, MAPK8IP1,
TOM1L2, PIK3R4, EIF4ENIF1, SASH1, FNDC3A, YAP1, HDAC7, PFDN5, SH2B3, GIT2, DOCK4, DTNA, LURAP1, EXOSC4, ARAF, CLASP1, UNC13B, SPECC1L, UACA, SEPTIN8, MPRIP, CSPP1, ITGB1BP1, AGO3, CHEK1,
SEPTIN3, CDC42BPG, PPP1R12A, HINT3, PLEK2, PRKRIP1, YWHAG, TIAM1, KIF5B, PLEC, AMOTL1, YWHAE, CEP131, DMWD, ANKS1A, CDC42EP4, RWDD4, HIVEP1, DNAJA2, TAX1BP3, CDK1, PTPN21, TP53BP2, PJA2, ISCU,
STK4, CNNM4, ERRFI1, KCNQ5, DHDH, SEPTIN5, USP47, SPINT2, SNTB2, RAB43, NEXN, LRRFIP2, USP8, MICALL1, ATXN1L, MTMR9, RIPOR1, PTPDC1, EPN2, CEP170, CEP250, DLG1, MAP3K2, LPIN3, CTNND2,
YWHAQ, ITPRID2, RNASE3, CRTC2, SZT2, PRPS1L1, CTIF, SLAIN2, MAPKAPK2, INAVA, PPFIBP1, SEPTIN10, MAP4K3, RRAGD, LPIN2, MIIP, DENND4C, PPM1H, PACS2, SHANK2, AKAP13, KIF3C, CETN3, EEF1AKMT3, MTMR3,
EIF4E, TSC1, FRMD1, CDK5RAP2, KLHL21, TRIM32, SEPTIN2, PGM2, PAK4, LSM14A, RB1CC1, PDRG1, PSMD1, FAM110A, AHNAK2, SPIRE1, PPP1R3E, DENND4A, KIF2C, SEPTIN9, MAGEF1, STARD13, PIK3C2A, CIC, SIPA1L3,
JCAD, TUT4, KSR1, WASHC3, YWHAB, CNKSR3, RAB11FIP1, THADA, FBXO46, ZC3H12C, CGNL1, CCT8, PLEKHA7, BBOX1, BLOC1S5, PCNT, ALS2, METAP2, EIF1AD, SCN3B, DISC1, TEAD2, SPICE1, PATL1, PHKG2,
FRYL, PTPN4, PLEKHA4, FCHO2, TANC2, RCOR2, APPL1, LSM6, PHLDB1, TUBGCP2, KLHL12, PABIR2, SAMD4A, NDC1, DYRK1A, ZYG11B, SORBS3, SEPTIN7, PRKCI, SNX24, MEX3B, GPX8, ERCC6L, RBM23, CEP95,
FGF11, NUP107, RAB11FIP2, CEP72, CGN, MAP7D3, DNAH14, LIMCH1, ACACA, TBC1D4, GPHN, CETN2, KIF5C, LPIN1, TPM3, MAPK10, CCSER2, CFAP410, HSDL1, PKN2, EXD2, TESK2, ERC1, VIM, SH3BP5L,
PSMD10, MAP3K6, CNN2, CREB3L2, AURKA, TNNI3, PPIP5K2, KLC4, MAST2, NEK1, RHBDF1, ZBTB21, SPRYD3, RGS14, BUB1B-PAK6, PPP3CC, FAM53B, ZNF74, PHACTR4, MAP3K3, STK24, RFX7, PPP1R3D, WWTR1, TFE3,
PTPRE, AMOT, DDX6, RCAN1, ARL3, RGS12, PSD3, CEP20, AFDN, WDR37, CDK14, SAMD4B, DCP1A, GSN, MAP2K4, UBXN2A, HAUS1, BZW2, LMF2, CDR2L, ARHGAP21, KIF21B, MYH9, TNFAIP3, TSC2,
MEMO1, PHLDB2, SLC18A2, CEP43, HDAC6, CASK, ATP6V1H, MAPK9, ATXN1, CEP290, RMDN1, SH3RF3, SIPA1, PFKFB4, LMO7, RAI14

Gene set: CYTOSKELETON ORGANIZATION AND INTRACELLULAR SIGNALING
